Organism: Homo sapiens
Source: Enrichr library BioPlex 2017
Set type: proteins that physically interact with the named protein or belong to its complex
Resource: http://bioplex.hms.harvard.edu/

Genes (50):
SORL1 M6PR MIA3 ITPR1 MGRN1 ITPR2 PRCP ITPR3 ZER1 ZYG11B LRP11 INSR NRP1 PLXNA2 MRC2 PLXNA1 HS6ST1 MIA2 VCAN TMEM67 CLN5 SUSD5 TGFBR3 ABRAXAS2 ITGB1
MOXD1 POMGNT2 TCTN2 LIFR NRXN3 DSC2 COL6A2 CNTNAP1 B4GALT6 FREM2 TM7SF3 LRP2 MIOS SEZ6L2 ITGA4 FN1 TCTN1 GPLD1 ITPRID2 PTPRU AVL9 ITGA5 LRRC4B LEPR PTS

Gene set: FAM19A4
